GO term: response to Gram-negative bacterium
Species: Rattus norvegicus
Database: Gene Ontology annotations
Description: Any process that results in a change in state or activity of a cell or an organism (in terms of movement, secretion, enzyme production, gene expression, etc.) as a result of a stimulus from a Gram-negative bacterium.
Identifier: GO:0140460
Parent terms: is a response to bacterium
Aspect: biological process
Evidence codes: IEP expression pattern; ISO sequence orthology

Genes annotated directly (2):
- Foxk2 (forkhead box K2): acts upstream of or within, ISO
- Tnf (tumor necrosis factor): involved in, IEP PMID:9466473
